polyphosphate kinase complex
Pseudomonas aeruginosa PAO1, Gene Ontology annotations

A protein complex that possesses polyphosphate kinase activity.

Identifier: GO:0009358
Parent terms: is a transferase complex, transferring phosphorus-containing groups
Aspect: cellular component
Evidence codes: IEA electronic annotation

Genes annotated directly (1):
- ppk (polyphosphate kinase): part of, IEA
